Organism: Homo sapiens
Source: Harmonizome dataset Pathway Commons Protein-Protein Interactions
Set type: interacting protein
Association: protein-protein associations from low-throughput or high-throughput protein-protein interaction data
Measurement: association by data aggregation

Genes (671):
RPS20, GAK, ACTN4, ARFGEF2, ALPK3, SMAD3, YWHAZ, PDPK1, PSMD12, ATP5F1C, RPL24, CD40, KRT19, MST1R, KRT78, HSPA8, RPS15A, GEMIN4, TBK1, TBKBP1, FBLN1, CCT2, APP, MAVS, GFPT1,
TNK2, BIRC2, CSNK1D, EIF3B, CDK13, TUBA1B, TICAM1, PRKACA, RPL12, PSMB1, UBR5, RPL23, RBCK1, FLNA, ABL1, SUMO1, STK4, AZI2, PSMC2, EIF2AK1, PSMA6, MET, TUBA1C, S100A8, BMPR1A,
ACOX3, SNRPD2, ULK3, HSD17B4, RPS29, NLK, RAN, EIF4G1, HSPH1, PKN1, HERC2, AXL, PRKCD, CDK9, MAPK6, PABPC4, AIMP2, ALK, AIMP1, ACVR1, WDR1, LIMK2, MYH9, PRDX1, RPS14,
EIF3E, NFKB2, KIT, CHLSN, SNRPE, ITGB1BP1, CDC5L, SYNCRIP, KLB, RPL35A, RPL27A, HNRNPC, RUVBL1, EZR, UTRN, CALM1, IKBKE, TNFRSF14, PRKCSH, HMGB1, SIK3, UBR4, EIF3I, XPO1, PSMC5,
DDX21, SF3B2, HSPA9, RPS7, MAP3K11, PRKD2, RPL15, H1-1, RPL10A, NEK9, OTUB1, RPS6, HACD3, MARS1, YBX1, ACTB, PIGK, AP2B1, EPPK1, ENO1, RPS27, MYBBP1A, RPL17, TESK2, DDR1,
RPS3A, SPR, SPTAN1, SNRPA1, GOLGA3, COPB2, ANAPC5, KRT16, RPS10, COPE, EIF3D, MYL6, KRT13, RAD50, KPNA2, GCN1, HRNR, RARS1, ABCD3, CKAP4, ASAH1, RPL37A, EEF1G, MELK, CALCOCO2,
APOB, MAP2K2, PDE4A, ALYREF, DDOST, FER, PRKDC, SMARCA4, RPL13, MTREX, IRF3, MVP, PSMC3, IKBKB, HNRNPUL2, SUMO2, PKN3, ACTL6A, RPL14, HMMR, DCK, MTPAP, RNF31, PRKAG1, GPRC5A,
RPL18, FBXO22, HNRNPA3, IGF2BP3, NUCLEOLIN, KRT5, MARCHF5, DST, MAPK14, MAP3K3, EIF3G, TAOK3, TUBA3C, SNRNP40, CCNH, PSMD4, EIF3F, MAP1B, MARK2, AFF4, AURKA, EPHB2, RBBP7, AGO2, PSMD2,
HSPD1, MAPK8, INPPL1, CAVIN1, CAT, PRKAB1, HNRNPR, SYK, EWSR1, PKN2, FGFR1, SF3B3, COPA, PHB1, NPM1, S100A9, HNRNPAB, ABL2, GTF2I, POLR1C, TRAF6, GEMIN5, RPL13A, CAMK2B, RACGAP1,
LETM1, MARK4, UPF1, HNRNPM, MAP3K4, DARS1, PSMC1, RPS6KA4, SRP9, GSK3A, SRPK1, BRD3, PRMT1, TUBA4A, INPP5K, RPS26, NQO2, APBA3, RPN1, FRYL, TMX1, USP15, DYRK1A, SDC4, YWHAG,
TAB1, IKBKG, RBMX, KRT6A, MARK1, PLK4, TXLNA, PTBP1, KRT9, SF3B4, OPTN, STK3, WDR82, USP7, EIF3L, SFPQ, DHX15, GYS1, ATG9A, NAP1L1, CCT6A, PKMYT1, RPS6KA6, NTRK1, FUS,
SMC2, IARS1, UBA1, CDK7, RPS16, RACK1, TUBB3, DCTPP1, COQ8A, MAP3K14, HSP90AA1, RPL4, GNL3, EPHB1, DYNC1LI2, RPL8, RPS2, PRPF6, CSNK1A1, SURF4, RPL31, IPO5, AAK1, UBE2I, SRP14,
RPS9, CAPRIN1, PTK2B, AHNAK, PKM, TUBB, KRT17, CSNK1G3, PSMD3, YBEY, PIM1, GOLGB1, ATP6V1H, RPS6KA1, RUVBL2, PSMD1, LARP4B, HIPK1, RPS21, SEC16A, TNK1, GRAMD1A, RPL27, CSE1L, GOLGA2,
DHX9, XRCC6, MUL1, HTRA2, CLK1, EEF1D, PDHB, SMC4, KARS1, RPS6KA3, ACAD11, NEK11, HNRNPUL1, RPL19, AURKB, RPS4X, DLST, AHRR, SSB, RRBP1, DIABLO, NSUN2, IQGAP1, SRC, H4C6,
HEBP1, TUBB4B, XRN2, SPTBN1, TGFBR1, PPIA, RPS8, RPS23, KRT80, ADAM28, ATF2, MAPK3, PSMD13, CDK3, PTPN18, CHMP2A, HSP90B1, HNRNPA2B1, MAP4K5, ANXA1, PSMA4, AP2A1, SACK1A, TP53BP1, JUP,
EEA1, KRT73, NCK2, TRAF1, DDB1, DOK2, RPS6KA2, KRT15, RPS25, RPS13, ATP5F1B, PUF60, DDX20, RPN2, ELAVL1, NONO, GAPVD1, TNPO1, CCNT1, NFKBIE, RANBP2, COPB1, RPS24, LARS1, SUB1,
HNRNPA1, ILF2, DLAT, FAM120A, MLEC, CSNK2A1, COL8A1, MDN1, STK10, MATR3, CSNK1E, SHC1, LSM14A, BCAP31, MAPK9, HTATSF1, ANXA2, SERPINB12, CHUK, DSC1, PSMA7, TMED9, DYNC1I2, EIF3A, TMED2,
LAMC1, CSNK2A2, ACOX1, CBLB, FYN, CCT7, HSPA1L, KRT10, TNIK, RBBP5, FXR2, IPO7, SF3B1, HNRNPK, FLII, HSPA4, GSK3B, EPRS1, QARS, SKIC8, CAMK1D, RPL10, HDAC6, UBC, LIMK1,
ATP5F1A, RPS3, YWHAE, RPS28, SNRNP200, YES1, TRIM37, SERBP1, CAMK2D, CDC37, RPL23A, CDK1, CLTC, CALR, NUAK1, DNAJC13, RPS19, STAU1, RPL7, DCD, RPLP0, PSMC4, PSMD11, ARG1, GSN,
PRPF8, KRT7, NFKBIA, CSNK2B, ANP32A, ADCK1, CCT4, ITGB4, HSPA1B, SLK, ARAF, DYNC1H1, PRKAB2, ACOT8, TTN, HLA-C, RPL18A, EPHB4, MAP3K2, PRPF4, HNRNPL, RPS12, EEF2, HNRNPH1, RPL7A,
RPL22, KRT2, IDS, TRAF3, HNRNPD, IGF2BP1, TFG, PSMB4, PTK2, THOC2, BRD4, PRKCQ, RPL11, BMP2K, HNRNPF, TRIM28, ATP2A2, LYZ, EPHA2, DDX5, RANGAP1, HNRNPU, TRAF2, ACACA, RPL3,
MSH6, PAK4, KRT14, SQSTM1, GRWD1, LIMA1, DOK1, EGFR, IRAK1, CAMK2G, MLLT1, GAPDH, PDHA1, PRKCA, MTOR, KRT4, EIF3C, CDK5, AP2M1, KRT77, ACVR1B, HCK, PABPC1, G3BP1, MAP4K3,
RIPK2, FASN, SNRPB2, NOP2, TGM3, ATAD3B, STRAP, EFTUD2, PLK1, MNAT1, RPL5, RPL6, IRF7, YWHAQ, ALDH3A2, FLG2, KRT6B, LGALS3BP, DYNLL1, CDC42BPG, PRPF19, CCT3, RPLP1, MRE11, PSMA2,
PDIA4, ALB, BIK, NIP7, PRKCB, TMEM94, CAD, USP9X, EXOSC10, MARK3, EIF3J, KRT18, HSPB1, JAK1, PRKAA2, CAMKK2, ILF3, LYN, RPS5, EIF3H, PRKAG2, HDAC1, LMNA, PSMC6, JAK2,
VCP, SPEG, PLEC, SIK2, RPL30, BRAF, KTN1, MAP3K1, TEC, RPSA, UBA52, DCAF7, WEE1, BIRC3, C2CD5, DNAJC10, HSPA5, RPS11, SRRM2, TYK2, KRT1, NAT10, ANAPC7, AGRN, ZC3H12A,
RPS18, HNRNPDL, LARP1, PFKP, ADK, ALDOA, BTK, TAOK1, KPNB1, SGPL1, CDK12, CDK2, TAB2, SNRPD3, MAPK1, FMR1, TMED10, PRKAA1, TCP1, HTT, ECPAS, DSP, DSG1, NUMA1, TPR,
DYNC1LI1, PPL, STK16, SACK1H, MERTK, GANAB, EIF2AK4, PIP4K2C, KRT8, PTPN11, CSK, SF3A1, ZNF326, POLR1A, MAP4K2, MIB1, FLNB, ACVR2B, HSP90AB1, LAMB2, STK33

Gene set: TANK
TRAF family member-associated NFKB activator. The TRAF (tumor necrosis factor receptor-associated factor) family of proteins associate with and transduce signals from members of the tumor necrosis factor receptor superfamily. The protein encoded by this gene is found in the cytoplasm and can bind to TRAF1, TRAF2, or TRAF3, thereby inhibiting TRAF function by sequestering the TRAFs in a latent state in the cytoplasm. For example, the protein encoded by this gene can block TRAF2 binding to LMP1, the Epstein-Barr virus transforming protein, and inhibit LMP1-mediated NF-kappa-B activation. Three alternatively spliced transcript variants encoding different isoforms have been found for this gene. [provided by RefSeq, Nov 2010] (NCBI Entrez Gene Database, 10010)
Link: http://www.ncbi.nlm.nih.gov/gene/10010
